alkan-1-ol dehydrogenase (acceptor) activity
Arabidopsis thaliana, Gene Ontology annotations

Catalysis of the reaction: primary alcohol + acceptor = aldehyde + reduced acceptor.

Identifier: GO:0047645
Parent terms: is a oxidoreductase activity, acting on CH-OH group of donors
Aspect: molecular function
Evidence codes: IEA electronic annotation

Genes annotated directly (2):
- MEE23 (FAD-binding Berberine family protein): enables, IEA
- AT1G30760 (FAD-binding Berberine family protein): enables, IEA
